# phosphorylation

Organism: Homo sapiens
Source: Harmonizome dataset GO Biological Process Annotations 2015
Set type: biological process

The process of introducing a phosphate group into a molecule, usually with the formation of a phosphoric ester, a phosphoric anhydride or a phosphoric amide. (Gene Ontology, GO_0016310)

Genes (952):
AAK1 ABI1 ABI2 ABI3 ABL1 ABL2 ACVR1 ACVR1B ACVR1C ACVR2A ACVR2B ACVRL1 ADAM10 ADCK1 ADCK2 ADCK5 ADK ADM2 ADORA2B ADPGK ADRA2B AGK AGT AK1 AK2
AK3 AK5 AK6 AK7 AK8 AK9 AKAP13 AKT1 AKT2 AKT3 ALDH18A1 ALK ALPK1 ALPK2 ALPK3 AMHR2 ANKK1 APOA1 APP ARAF ARHGEF6 ATF1 ATF2 ATM ATP23
ATP5F1C ATP5F1D ATR AURKA AURKB AURKC AVP AXL BAZ1B BCKDK BCL2 BCR BIRC5 BIRC6 BLK BMP10 BMP2 BMP2K BMP4 BMPR1A BMPR1B BMPR2 BMX BPNT1 BPNT2
BRAF BRAP BRD4 BRSK1 BRSK2 BTK BUB1 BUB1B CAB39 CAD CAMK1 CAMK1D CAMK1G CAMK2A CAMK2B CAMK2D CAMK2G CAMK4 CAMKK1 CAMKK2 CAMKV CARD11 CASK CASS4 CAV1
CCL11 CCL2 CCL3 CCL5 CCL8 CCM2 CCNB1 CCND1 CCNE1 CCNH CCNK CCNT1 CCR5 CDC25B CDC42BPA CDC42BPB CDC42BPG CDC42EP5 CDC7 CDK1 CDK10 CDK11A CDK11B CDK12 CDK13
CDK14 CDK15 CDK16 CDK17 CDK18 CDK19 CDK2 CDK20 CDK3 CDK4 CDK5 CDK5R1 CDK6 CDK7 CDK8 CDK9 CDKL1 CDKL2 CDKL3 CDKL4 CDKL5 CDKN1A CEP43 CERK CERKL
CERT1 CFL1 CHCHD10 CHEK1 CHEK2 CHKA CHKB CHUK CIITA CILK1 CIT CKB CKM CKMT2 CLK1 CLK2 CLK3 CLK4 CLP1 CLSPN CMPK1 CMPK2 CNTLN COASY COQ8A
COQ8B CPNE3 CREB1 CRIPTO CRKL CRY1 CRYAB CSF1R CSK CSNK1A1 CSNK1A1L CSNK1D CSNK1G1 CSNK1G2 CSNK1G3 CSNK2A1 CSNK2A2 CSNK2A3 CSNK2B CTBP1 CTSG CTSH DAB2IP DAPK1 DAPK2
DAPK3 DCAF1 DCAKD DCK DCLK1 DCLK2 DCLK3 DCX DDR1 DDR2 DGKA DGKB DGKD DGKE DGKG DGKH DGKI DGKK DGKQ DGKZ DGUOK DLG1 DLG2 DLG3 DLG4
DMPK DOK4 DOK5 DOLK DSTYK DTYMK DUSP10 DUSP19 DUSP28 DUSP3 DUSP4 DUSP6 DUSP7 DUSP9 DYRK1A DYRK1B DYRK2 DYRK3 DYRK4 EFEMP1 EGF EGFR EIF2A EIF2AK1 EIF2AK2
EIF2AK3 EIF2AK4 EIF2S1 ELK1 ELP1 EPGN EPHA1 EPHA10 EPHA2 EPHA3 EPHA4 EPHA5 EPHA6 EPHA7 EPHA8 EPHB1 EPHB2 EPHB3 EPHB4 EPHB6 EPO ERBB2 ERBB3 ERBB4 ERC1
ERCC2 ERCC3 ERG ERN1 ERN2 ETNK1 ETNK2 F2R FAM20B FAM20C FASTK FASTKD1 FASTKD2 FASTKD3 FASTKD4 FASTKD5 FCSK FER FES FGF10 FGF13 FGF8 FGFR1 FGFR2 FGFR3
FGFR4 FGGY FGR FLT1 FLT3 FLT4 FN3K FN3KRP FNIP2 FOS FRK FXN FYB1 FYN GAK GALK1 GALK2 GAS6 GCK GDF2 GDF6 GDF7 GHR GK GK2
GK5 GLYCTK GMFB GMFG GNE GNPTAB GNPTG GPS1 GPS2 GRK1 GRK2 GRK3 GRK4 GRK5 GRK6 GRK7 GRM5 GSK3A GSK3B GTF2H1 GTF2H3 GTF2H4 GUCY2C GUCY2D GUCY2F
GUK1 HASPIN HCK HCST HIPK1 HIPK2 HIPK3 HIPK4 HK1 HK2 HK3 HKDC1 HMGA2 HMGXB3 HRAS HSF1 HTR2B HUNK HUS1 HYKK IDNK IFNL4 IGF1R IGFBP3 IKBKB
IKBKE IKBKG IL12RB1 IL12RB2 IL15 IL18 IL1B IL21 IL24 IL31RA ILF3 ILK IMPA1 IMPA2 INPP1 INS INSR INSRR IP6K1 IP6K2 IP6K3 IPMK IPPK IQGAP3 IRAK1
IRAK2 IRAK3 IRAK4 ITGAV ITK ITPK1 ITPKA ITPKB ITPKC JAK1 JAK2 JAK3 JUN KALRN KCNH1 KCNH2 KCNH3 KCNH4 KCNH5 KCNH8 KDR KHK KIT KRAS KSR1
KSR2 LATS1 LATS2 LCK LEP LIF LIMD1 LIMK1 LIMK2 LIPE LMTK1 LMTK2 LMTK3 LRGUK LRRK1 LRRK2 LTK LYN MAGI3 MAK MAML1 MAP2K1 MAP2K2 MAP2K3 MAP2K4
MAP2K5 MAP2K6 MAP2K7 MAP3K1 MAP3K10 MAP3K11 MAP3K12 MAP3K13 MAP3K14 MAP3K15 MAP3K19 MAP3K2 MAP3K20 MAP3K21 MAP3K3 MAP3K4 MAP3K5 MAP3K6 MAP3K7 MAP3K8 MAP3K9 MAP4K1 MAP4K2 MAP4K3 MAP4K4
MAP4K5 MAPK1 MAPK10 MAPK11 MAPK12 MAPK13 MAPK14 MAPK15 MAPK3 MAPK4 MAPK6 MAPK7 MAPK8 MAPK8IP1 MAPK8IP2 MAPK9 MAPKAPK2 MAPKAPK3 MAPKAPK5 MARK1 MARK2 MARK3 MARK4 MAST1 MAST2
MAST3 MAST4 MASTL MATK MED1 MEF2A MEF2C MELK MEN1 MERTK MET MEX3B MINK1 MKNK1 MKNK2 MLKL MMD MMD2 MNAT1 MOB1B MOK MORC3 MOS MPP1 MPP2
MPP3 MSH2 MST1R MT-CO1 MT3 MTOR MUSK MVK MYC MYLK MYLK2 MYLK3 MYLK4 MYO3A MYO3B MYOD1 N4BP2 NADK NADK2 NAGK NDST1 NEK1 NEK10 NEK11 NEK2
NEK3 NEK4 NEK5 NEK6 NEK7 NEK8 NEK9 NEXN NF1 NIM1K NIPSNAP2 NLK NME1 NME3 NME4 NME5 NME6 NME7 NME8 NME9 NMRK1 NMRK2 NOD1 NOD2 NOL9
NPHS1 NPR1 NPR2 NPRL2 NPTN NRAS NRBP1 NRBP2 NRG1 NRK NRTN NT5C2 NTRK1 NTRK2 NTRK3 NUAK1 NUAK2 OBSCN OOEP OSM OXSR1 OXTR P2RX7 PAK1 PAK2
PAK3 PAK4 PAK5 PAK6 PANK1 PANK2 PANK3 PANK4 PAPSS1 PAPSS2 PASK PBK PDGFB PDGFRA PDGFRB PDIK1L PDK1 PDK2 PDK3 PDK4 PDPK1 PDXK PEAK1 PFKFB1 PFKFB2
PFKFB3 PFKFB4 PFKL PFKM PFKP PGK1 PGK2 PGM2L1 PHKA1 PHKA2 PHKB PHKG1 PHKG2 PI4K2A PI4K2B PI4KA PI4KB PICK1 PIK3C2A PIK3C2B PIK3C2G PIK3C3 PIK3CA PIK3CB PIK3CD
PIK3CG PIK3R1 PIK3R2 PIK3R3 PIK3R4 PIK3R6 PIKFYVE PIM1 PIM2 PIM3 PINK1 PIP4K2A PIP4K2B PIP4K2C PIP5K1A PIP5K1B PIP5K1C PIP5KL1 PKD1 PKDCC PKLR PKM PKMYT1 PKN1 PKN2
PKN3 PLK1 PLK2 PLK3 PLK4 PLK5 PLVAP PML PMVK PNCK PNKP POMK POU4F2 PPIP5K1 PPIP5K2 PPM1L PPP2R5D PPP3CB PPP4R1 PRAG1 PRDX4 PRKAA1 PRKAA2 PRKAB1 PRKAB2
PRKACA PRKACB PRKACG PRKAG1 PRKAG2 PRKAG3 PRKAR1B PRKCA PRKCB PRKCD PRKCE PRKCG PRKCH PRKCI PRKCQ PRKCZ PRKD1 PRKD2 PRKD3 PRKDC PRKG1 PRKG2 PRKRA PRKX PRLR
PRP4K PRPS1 PRPS1L1 PRPS2 PSKH1 PSKH2 PSTK PTGER4 PTK2 PTK2B PTK6 PTK7 PTPN6 PTPRA PXK PXN RAF1 RAPGEF2 RARA RASGRP3 RB1CC1 RBKS RBM4 RELN RET
RFK RHBDD3 RHO RICTOR RIOK1 RIOK2 RIOK3 RIPK1 RIPK2 RIPK3 RNASEL ROCK1 ROCK2 ROR1 ROR2 RORC ROS1 RP2 RPS27A RPS6KA1 RPS6KA2 RPS6KA3 RPS6KA4 RPS6KA5 RPS6KA6
RPS6KB1 RPS6KB2 RPS6KC1 RPS6KL1 RSRC1 RUNX3 RYK SBK1 SBK2 SBK3 SCG2 SCYL1 SCYL2 SCYL3 SEPHS1 SEPHS2 SETX SGK1 SGK2 SGMS1 SGMS2 SH2D3A SH2D3C SHANK3 SHC1
SHPK SIK2 SIK3 SLK SMAD1 SMAD2 SMAD5 SMAD7 SMAD9 SMG1 SNRK SOX9 SPEG SPHK1 SPHK2 SPTBN1 SQSTM1 SRC SRMS SRPK1 SRPK2 SRPK3 ST3GAL1 STAT3 STAT4
STAT5A STK10 STK11 STK16 STK17A STK17B STK24 STK25 STK26 STK3 STK31 STK32A STK32B STK32C STK33 STK35 STK36 STK38 STK38L STK39 STK4 STK40 STKLD1 STRADA STRADB
STYK1 SURF1 SYK TAB1 TAB2 TAB3 TAF1 TAF1L TAOK1 TAOK2 TAOK3 TBCK TBK1 TEC TEFM TEK TESK1 TESK2 TEX14 TGFB1 TGFB2 TGFBR1 TGFBR2 TGFBR3 TIE1
TJP2 TK1 TK2 TKFC TLK1 TLK2 TLR2 TLR3 TLR4 TLR7 TLR9 TNF TNFRSF19 TNFSF11 TNIK TNK1 TNK2 TNKS TOLLIP TOP1 TP53RK TPK1 TRAF6 TRIB1 TRIB2
TRIB3 TRIM24 TRIM27 TRIM28 TRIO TRPM6 TRPM7 TRRAP TSSK1B TSSK2 TSSK3 TSSK4 TSSK6 TTBK1 TTBK2 TTK TTN TXK TYK2 TYRO3 UBA52 UBB UBC UCK1 UCK2
UCKL1 UHMK1 ULK1 ULK2 ULK3 ULK4 UQCRB UQCRC1 UQCRC2 UQCRH USP15 VRK1 VRK2 VRK3 WEE1 WEE2 WHR1 WNK1 WNK2 WNK3 WNK4 WNT11 WNT5A XYLB YES1
YWHAB ZAP70

Link: http://amigo.geneontology.org/amigo/term/GO:0016310
